mild hemophilia B
Homo sapiens, GenCC gene-disease validity submissions

Identifier: MONDO:0015717

Genes (1):
- F9 (coagulation factor IX): supportive (x-linked, Orphanet)
